Organism: Escherichia coli K-12
Source: Gene Ontology annotations
Aspect: molecular function
Evidence codes: EXP inferred from experiment; IBA biological aspect of ancestor; IDA direct assay; IEA electronic annotation; IMP mutant phenotype

Genes annotated directly (7):
- mscK: enables, IDA PMID:10202137; IBA; IEA
- ybiO: enables, EXP PMID:22874652; IEA
- mscM: enables, EXP PMID:22874652; IBA; IEA
- ybdG: enables, IMP PMID:20616037; IEA; IBA
- ynaI: enables, IMP PMID:22874652; IEA
- mscS: enables, IDA PMID:12080120; IDA PMID:12551944; IEA
- mscL: enables, EXP PMID:7511799; IMP PMID:7511799; IDA PMID:7543101; IDA PMID:8890153; 2 more

GO term: mechanosensitive monoatomic ion channel activity
Enables the transmembrane transfer of an monoatomic ion by a channel that opens in response to a mechanical stress.
Identifier: GO:0008381
Synonyms: mechanically gated channel activity; mechanically-gated channel activity; mechanically-gated ion channel activity
Parent terms: is a monoatomic ion channel activity; is a gated channel activity
